Organism: Homo sapiens
Source: Harmonizome dataset HMDB Metabolites of Enzymes
Set type: metabolite
Association: protein-metabolite associations by manual literature curation
Measurement: association by literature curation

Genes (34):
- CEL (carboxyl ester lipase)
- CES1 (carboxylesterase 1)
- APOC3 (apolipoprotein C3)
- PNLIPRP2 (pancreatic lipase related protein 2 (gene/pseudogene))
- APOB (apolipoprotein B)
- PNPLA3 (patatin like domain 3, 1-acylglycerol-3-phosphate O-acyltransferase)
- MGLL (monoglyceride lipase)
- CPT1B (carnitine palmitoyltransferase 1B)
- LPL (lipoprotein lipase)
- LIPE (lipase E, hormone sensitive type)
- P4HB (prolyl 4-hydroxylase subunit beta)
- CD36 (CD36 molecule (CD36 blood group))
- DGAT2 (diacylglycerol O-acyltransferase 2)
- MTTP (microsomal triglyceride transfer protein)
- MOGAT2 (monoacylglycerol O-acyltransferase 2)
- MOGAT1 (monoacylglycerol O-acyltransferase 1)
- APOA1 (apolipoprotein A1)
- PLB1 (phospholipase B1)
- LIPC (lipase C, hepatic type)
- CETP (cholesteryl ester transfer protein)
- CPT2 (carnitine palmitoyltransferase 2)
- APOA5 (apolipoprotein A5)
- CPT1A (carnitine palmitoyltransferase 1A)
- PNPLA4 (patatin like domain 4, phospholipase and triacylglycerol lipase)
- LIPF (lipase F, gastric type)
- SLC27A1 (solute carrier family 27 member 1)
- PNLIPRP1 (pancreatic lipase related protein 1)
- APOA4 (apolipoprotein A4)
- LIPA (lipase A, lysosomal acid type)
- DGAT1 (diacylglycerol O-acyltransferase 1)
- LIPG (lipase G, endothelial type)
- APOE (apolipoprotein E)
- PNLIP (pancreatic lipase)
- MOGAT3 (monoacylglycerol O-acyltransferase 3)

Gene set: TG(14:0/18:3(9Z,12Z,15Z)/20:3n6)
Link: http://www.hmdb.ca/metabolites/HMDB42769
